PMC9052432-szac008 Suppl Supplementary Table s4.docx-2-SOX2 SOX2
Homo sapiens, Enrichr library Rummagene transcription factors

Study: PMC9052432
Set type: gene sets mined from supplementary tables of open-access papers
Resource: https://rummagene.com/

Genes (59):
- MEIS2 (Meis homeobox 2)
- SEZ6L2 (seizure related 6 homolog like 2)
- MLLT11 (MLLT11 transcription factor 7 cofactor)
- ENO2 (enolase 2)
- CD24 (CD24 molecule)
- CADPS (calcium dependent secretion activator)
- PTH2 (parathyroid hormone 2)
- MDK (midkine)
- FSTL5 (follistatin like 5)
- PTTG2 (pituitary tumor-transforming 2)
- PTTG3P (pituitary tumor-transforming 3, pseudogene)
- UNC119 (unc-119 lipid binding chaperone)
- DCBLD2 (discoidin, CUB and LCCL domain containing 2)
- PLP1 (proteolipid protein 1)
- MAP1LC3A (microtubule associated protein 1 light chain 3 alpha)
- TUBB4B (tubulin beta 4B class IVb)
- NEUROD4 (neuronal differentiation 4)
- HMGB2 (high mobility group box 2)
- AKAP9 (A-kinase anchoring protein 9)
- HMGA1 (high mobility group AT-hook 1)
- OTX2 (orthodenticle homeobox 2)
- SYP (synaptophysin)
- UBE2C (ubiquitin conjugating enzyme E2 C)
- CHCHD2P9 (coiled-coil-helix-coiled-coil-helix domain containing 2 pseudogene 9)
- SLC38A1 (solute carrier family 38 member 1)
- DPYSL3 (dihydropyrimidinase like 3)
- CRMP1 (collapsin response mediator protein 1)
- VXN (vexin)
- PLEKHA1 (pleckstrin homology domain containing A1)
- PTPRZ1 (protein tyrosine phosphatase receptor type Z1)
- IGSF21 (immunoglobin superfamily member 21)
- HES6 (hes family bHLH transcription factor 6)
- TF (transferrin)
- MAP2 (microtubule associated protein 2)
- TULP1 (TUB like protein 1)
- SLC38A5 (solute carrier family 38 member 5)
- COL1A1 (collagen type I alpha 1 chain)
- RTN4 (reticulon 4)
- GADD45A (growth arrest and DNA damage inducible alpha)
- RRAD (RRAD, Ras related glycolysis inhibitor and calcium channel regulator)
- NUSAP1 (nucleolar and spindle associated protein 1)
- SOX4 (SRY-box transcription factor 4)
- CENPF (centromere protein F)
- OLFM1 (olfactomedin 1)
- RXRG (retinoid X receptor gamma)
- DAPL1 (death associated protein like 1)
- BASP1 (brain abundant membrane attached signal protein 1)
- TPH1 (tryptophan hydroxylase 1)
- PTTG1 (PTTG1 regulator of sister chromatid separation, securin)
- PRSS23 (serine protease 23)
- CLU (clusterin)
- ATP1A3 (ATPase Na+/K+ transporting subunit alpha 3)
- GADD45G (growth arrest and DNA damage inducible gamma)
- PCBP4 (poly(rC) binding protein 4)
- TOP2A (DNA topoisomerase II alpha)
- UBE2S (ubiquitin conjugating enzyme E2 S)
- CRX (cone-rod homeobox)
- TUBA4A (tubulin alpha 4a)
- CHCHD2 (coiled-coil-helix-coiled-coil-helix domain containing 2)
